Organism: Bos taurus
Source: Gene Ontology annotations
Aspect: biological process
Evidence codes: IEA electronic annotation

Genes annotated directly: involved in, IEA (7):
- AURKB (aurora kinase B)
- CDK9 (cyclin dependent kinase 9)
- JAK2 (Janus kinase 2)
- PIAS4 (protein inhibitor of activated STAT 4)
- PRKACA (protein kinase cAMP-activated catalytic subunit alpha)
- SIRT6 (sirtuin 6)
- VCP (valosin containing protein)

GO term: negative regulation of protein localization to chromatin
Any process that stops, prevents, or reduces the frequency, rate or extent of protein localization to chromatin.
Identifier: GO:0120186
Synonyms: negative regulation of protein localisation to chromatin
Parent terms: is a negative regulation of protein localization; is a regulation of protein localization to chromatin
Regulates: negatively regulates protein localization to chromatin
